aromatic amino acid transport
Sus scrofa, Gene Ontology annotations

The directed movement of aromatic amino acids, amino acids with aromatic ring, into, out of or within a cell, or between cells, by means of some agent such as a transporter or pore.

Identifier: GO:0015801
Parent terms: is a carboxylic acid transport; is a nitrogen compound transport
Child terms with annotated genes: tryptophan transport (5); tyrosine transport (2); L-histidine transmembrane transport (4); L-histidine transport (1)
Aspect: biological process
Evidence codes: IEA electronic annotation

Genes annotated directly (1):
- SLC16A10 (solute carrier family 16 member 10): involved in, IEA

Further genes annotated to more specific terms (8):
- SLC38A3 (solute carrier family 38 member 3)
- SLC38A5 (solute carrier family 38 member 5)
- ACE2 (angiotensin converting enzyme 2)
- SLC36A4 (solute carrier family 36 member 4)
- SLC15A4 (solute carrier family 15 member 4)
- SLCO3A1 (solute carrier organic anion transporter family member 3A1)
- SLC7A8 (solute carrier family 7 member 8)
- SLC66A1 (solute carrier family 66 member 1)
